Organism: Gallus gallus
Source: Gene Ontology annotations
Aspect: molecular function
Evidence codes: IEA electronic annotation; ISA sequence alignment; ISS sequence or structural similarity

Genes annotated directly (3):
- TGFB3: enables, IEA; ISS
- AMH (anti-Mullerian hormone): enables, IEA
- TGFB2: enables, ISS; IEA; ISA PMID:10401723

GO term: type II transforming growth factor beta receptor binding
Binding to a type II transforming growth factor beta receptor.
Identifier: GO:0005114
Synonyms: TGF-beta type II binding; transforming growth factor beta receptor type II binding; type II TGF-beta binding
Parent terms: is a transforming growth factor beta receptor binding
